Organism: Homo sapiens
Source: TFLink, small- and large-scale evidence (part 1 of 4)

Targets (14214):
MAN2B2 RIN1 C6orf52 SLX9 ENTREP2 OARD1 ITGAD PI16 COMMD7 CHRND OTUB2 TOR1B PDP1 HOXA13 EVL CPT1C MED29 MAST2 RBSN LOXL2 GRK7 APOL4 NXPH4 ZC3H10 CCT8
ACKR2 SLC39A1 TWNK SPEN CDCA8 ALG3 CDR2L EMSY BTBD6 ELF2 GFER ACY1 CCER1 UBAP1L TRIQK SLC10A3 WAS SFMBT2 IRAK1BP1 FLNC CA11 WFDC10B DCAF16 FAM120B WIPF1
SIRT1 HS6ST1 VMA22 ACOX1 EHF CDK6 NARS1 TASOR MASP2 DSCR4 PET117 TRUB2 LEMD3 PPP4R1 TMEM223 TDRD3 FIGN MARCHF9 FAM218A SHC2 BFSP1 GCSH MARK4 INS DPP8
SLC9B1 N4BP1 FLT1 PCBP2 PEX12 POM121 AEBP2 RGS14 EFCAB14 CLDN8 PHLDA3 ZNF546 NDUFA11 CDCA3 ZDHHC20 DSE PRR5-ARHGAP8 THG1L EID3 C1orf167 ZBTB7B RRAS2 ACTR3 ZNF426 NAGPA
USP36 UGGT1 RPUSD3 TAOK2 PTCD3 THNSL1 C20orf96 FCF1 TBC1D19 BNC2 ARL1 SNAPC3 NELFCD SRP72 KANK2 KCNC4 XPO4 FANCA STXBP1 COPB2 SSBP4 CDIPT KIF13B C12orf57 SIRT3
ANKRD16 MANBAL NCBP3 TMEM184B MDC1 KRTAP4-8 ZNF844 MAPK8IP3 LYSMD3 KLHDC9 BTBD2 DEDD2 PPP4C SVBP TSC22D2 KCNN2 PRRX1 HNRNPR TNKS KDM8 RPS6KA3 UBE2F-SCLY PRXL2C EGR3 TRIM28
SACK1E GJC2 CCDC163 CMAS SH3PXD2B FDFT1 TESK1 ENKUR SUCLG1 HNRNPA0 BAHCC1 TRBV23-1 DAZAP1 NEURL1 BORCS5 PLD2 H1-0 C20orf203 ARMCX1 PRR5L CCN5 FOXD1 ZNF845 RPRD2 POLD4
BTAF1 IL6ST STIMATE SAMD15 ZNF587 NNT PPP1R14A DDX3Y DENND1B ATP1A3 AASDHPPT CLDN4 HOXA5 PAG1 RTTN ZNF565 TRMT10C NKIRAS1 LPCAT2 TAX1BP3 RUFY1 RALGAPA1 PTS TAS1R3 RIPOR3
ZBTB7A MED14 CDH2 TINAGL1 ZSCAN22 NACAD MLPH ARX NBL1 GALE SAE1 ADSS2 CHST3 PGM5 GOSR2 MRPL21 COPE PLAAT2 POLR3D ZSWIM1 CAB39L RUVBL2 RFXANK CLDND2 ZSCAN18
RCAN1 ZIC1 WASHC4 PMEPA1 ASNS STARD4 DKK3 EFR3B RNASE11 TMED9 TMEM86B TBC1D12 RHOA TRAJ23 THRB REPS1 ZNF225 BCAS2 IL13RA2 UBR2 SLC4A1 CNOT11 MAD2L2 WDR12 GPR146
THBD PCDHA4 SYT11 CCNO THPO TMEM218 ZNF471 AMIGO3 C1QA MOB3B TOMM22 DPH3 GFPT2 BGLAP PCGF6 SOX11 ZC2HC1A HMGB1 ZFYVE19 SLC2A6 BLCAP CR1L MYT1L TAF8 BIN1
ECT2 PRRG4 PTPRG THBS3 EYA3 CAMTA2 CDK10 C3orf80 NR1H4 TMEM52 PIWIL4 NCOA7 SEC23A COBLL1 BEX3 GOLGA7 SCO1 IRAK2 ZNF582 TAF12 ORC5 TMEM116 FCGRT TTN ANKRD46
AGAP2 ZNF653 NRDC CGRRF1 MAX PHYHD1 PTP4A1 TCEAL4 MRPL34 DAGLA POP1 HNRNPUL2 PPARGC1A ZNF423 TRAPPC11 YIPF2 SYS1 ARL15 NOXO1 HS1BP3 ASB3 TPI1 LRRN1 DENND2A MTLN
CXCL3 NAA25 CAMKK1 DTNA MSRB2 ZNF416 SLC22A31 FRS2 CDCA5 BCLAF1 CFAP251 TSGA10 CACNB4 KRTAP24-1 MAPRE2 C6orf141 C19orf53 IRAG1 LRP10 PEDS1-UBE2V1 CYP2U1 EGR2 CCDC71L C6orf62 MT-CO3
TOR4A RYR1 IFT46 NAGK HIPK1 CEP104 EMC3 USP37 IER2 NEK4 ZNF688 MED23 CCNB3 CNRIP1 TIMM29 B9D2 KRTCAP3 PSMD7 RPS3 TRIM32 STYK1 COX10 SMCO2 NRROS ARFIP2
NHLRC3 HDAC3 SHLD3 WNK4 CALHM5 ZFP3 VMA21 RASSF3 PIGV SNRNP40 CELF3 SLC25A29 STXBP6 ARFGEF2 INHA IL1RN SMIM29 SPOCD1 LATS2 STRA6 SRD5A3 IDI1 PHYH RPL22 TSHR
HPGD OLFML3 ZNF286A PHYHIP KLHL30 CASP9 SNRPC IRF2BPL LAMA5 TRIM6-TRIM34 NEFM QTMAN TRBV5-7 SETDB1 PRKCG VIPR1 UTS2R TCEA3 LIN28B PPT1 PSMB7 ATP2A2 TGFBR1 DACT1 EIF3A
EAPP RIOK3 BACE1 SFI1 RAPGEF5 SYT14 RBIS C17orf113 ARSD HOOK3 EEF1AKMT1 TSPAN9 VPS72 TSKU MAT2A TMC8 ZSWIM7 QARS1 ACYP2 RETREG3 MLLT11 RBM4 ADAMTSL4 SLC30A10 RIPK2
RPLP0 ADD3 SMYD5 CCDC50 MEGF11 ATP6V0A2 CCM2L BHLHE41 FXYD5 ABHD17B SPOCK1 TMEM41B ARHGEF18 MATCAP2 NEK5 GPAM SH2D6 KLHL29 VDAC3 MOGAT3 HLA-DMA RFTN1 DBP ARF1 HSPA5
PBXIP1 BRIX1 KIF20A CASD1 PSMG1 ARSA SUSD4 KLHL27 C1orf122 ZNF552 DNAJC22 RTN2 ZC3H11D PROKR1 DBNDD1 ZNF670 ZNF415 PDE6A FBLL1 TNPO1 CD59 PDZD9 WDR44 PTPN13 USP34
MSI1 ZNF319 DLL4 ANKRD6 SLC39A10 SHQ1 BPTF KIFC2 MRPS17 DLX1 MICAL3 DPH7 CSF2RA ANKRD13A SACK1H MGAT5 ZNF623 VASH1 CCNK PHF7 VRTN MTSS2 LAT2 FZD1 FBXO8
GLRA3 SAFB DDX25 ATM FAM20B AREG CIC MID1IP1 LY6G6D CIAO3 ZNF727 MMS19 RASGRP2 SERBP1 ACLY TMTC2 MPI TKFC ILK IMP3 FXR1 TMEM214 WDR18 HEXB DNAJA1
HUS1 DYRK4 BTF3 COG1 VAX2 KIF3B POLB APOOL BLTP3A PDE6D GNAQ NINL MAN2A1 F2RL3 PCDH17 RWDD2A UTP4 TMEM267 FIZ1 RBM15B GREP1 CATSPERG GCK CHIT1 EXO1
BUD23 PPARA IGF2R ATXN2L ELOC TIPE1 KCNH6 SMARCA5 PDCD6 MT-CO1 SLC15A3 HYCC2 FAM178B COLQ FAM171A1 EML1 SNRPD2 BCL2 MAPK8 PFN1 DCUN1D5 TMEM70 ZBTB25 MICOS10 NPRL3
GPRASP2 C11orf71 RBM8A PNMA2 BEND3 FLT4 WWP2 MFN1 GYG2 MIS12 ACTR3B PPFIA3 POLR3H BDH2 CHCHD1 SIPA1L1 NUP62 PLEKHM2 MANSC1 BBS5 NKAP R3HCC1L ROBO1 FKBP8 TMEM47
CRAT YTHDF1 PEX3 LYPLAL1 RBM22 FAM76A KIAA0319L KLHDC2 ANTXR1 MAP3K5 ATRX CDIP1 CPQ ZNF585B TMEM50B RBM26 PCK2 PNRC2 TRDMT1 DNAAF9 SNRPN LYRM2 PHETA1 SLC26A2 TRMT61B
CCDC77 TYMS USP2 ZNF846 COCH TRAPPC8 SLC1A4 RRAGA FOXD3 CDK18 CYFIP2 NPFF RCOR3 SPATA1 BPGM WFIKKN2 AVL9 RPS28 RNF145 LRRC61 FLACC1 HMMR WASF3 IL15 NDUFV1
TP53I3 PDCD5 CLIC4 RAN KNTC1 EIF3M KAZALD1 B4GALT7 CTRL FURIN KIF9 BSG SERPINE3 RFT1 ICAM3 PFKP TXNDC9 ZBTB26 CHRNA9 CALB2 GTPBP4 TRAF4 ATP7A NTMT1 IGSF9B
ACADM TRAJ27 PAX5 TMC1 CEMP1 QTGAL SH3YL1 MPZL2 ZNF34 LRRC20 ANKRD18B CDKN2C RAPH1 UBA1 CHAF1B ENTPD4 XYLB ZGPAT MPV17L2 CDK14 ZNF493 SMPD3 CPD PRRC2B AIMP1
UBC ZNF689 COPS3 WDR38 TASP1 EHD2 SAMD7 FSD1L KRR1 PHLDB1 TMEM92 LETM1 FKBP1A LAMA4 GSE1 CXCL11 SLC71A2 PLSCR2 DNAAF2 NHERF2 ZNF575 IL18RAP S100B BMPR2 POGK
PCNT TRIM62 WDR27 FXYD6 ARHGAP11A ABCB9 ZNF615 CWC25 SLC29A1 ZNF420 RAB21 TMEM272 AP1M1 CCDC121 VTI1A METTL8 LONP2 ACP4 PDGFRB NHP2 CSRNP3 CDK19 DDX59 RETREG2 SPTLC1
INPP5B OSR2 CPPED1 SLC20A2 SIPA1L3 FTL ASDURF SDF4 SUGP2 KLHL36 ARL8B APBA1 MAP1A CCDC85A PLA2G7 SPPL2A CDKL5 ING2 ZMYND8 SCARB2 WSCD2 CBARP SETD1A ARF6 CBFA2T3
SEMA3C DNAH17 TARDBP TRPM4 DNAH7 SLC30A9 FAM151B DHRSX MIEF2 CPAP TMEM120B ADGRG1 ASB1 VPS11 SOX5 ZCCHC17 TMT1B ZNF483 CRACR2B PTPN9 HEBP1 ZNF577 SMARCA2 ZNF816 KDM2B
STX10 EDN2 TIAM2 AMIGO2 RNASET2 SLX4IP LIMK1 CTIF CXCR6 SFXN1 RPS6KA5 DDX10 FHIP1B GSTP1 LCAT EIF2S3 NOP14 FBXW7 RTL6 FANK1 IGF2BP2 HTR1A C6orf47 TMEM247 SLC41A2
CHKA CERS5 POLR2E PNN ZC3HAV1L GRIA2 PTDSS1 GPS1 NPPC SIK2 ECI2 CFAP206 TET2 ARL6 INTS2 RPS9 AIMP2 ZSWIM4 ZSCAN9 YEATS4 SCAF11 CAP1 NAPA SCAF4 MDK
TM9SF4 E2F6 TAF1C CNPY3 NGLY1 TMEM178A ADARB1 DDX47 LSM11 FGF12 SDHC CNPY4 ZCWPW2 DRC9 SPACA6 FBXO48 RIPK1 MXD4 TPRX1 SERHL2 MEF2B COXFA4L3 TMEM45A ATOH7 INSIG2
CCDC141 SLC35B1 RAPGEFL1 SNX21 MYEOV BAZ2B UBXN11 UMPS TBC1D20 PCDHB14 CYP2W1 ZNF346 ZNF66 NPC1 VAV2 LRTOMT DGAT2 ARMC10 MIB1 LANCL2 LBHD1 KGD4 SLC16A2 B3GALNT2 GDAP1
FBXO7 PHF23 GLIS2 DHRS4 TRAPPC6A COL1A2 FBXO42 FXR2 HSD17B8 MCOLN1 ZNF705EP SERPINC1 TMCO2 MCIDAS PLEKHH1 ZMYM6 PIM1 SLC66A2 POLR3B SRFBP1 NAPRT ZNF517 ALKBH7 BHLHE22 LIG1
ATOX1 CLCNKB VPS29 TXNL4A TMX2 RBM27 ITGAX AP1S3 COXFA4 CLEC16A AQP10 SLC25A17 NQO2 GPR137B AAAS BIRC6 MTRNR2L4 TXNDC5 RALB MFGE8 ATP5MG ATP9B COQ8A HLTF EFCAB13
ADGRB1 IFT88 TPM4 SPSB4 CDH24 HMGCS1 ULK4 COL13A1 MDP1 FASTK CUL4B UPK2 BMPR1B SHBG AKTIP CHRNA5 CCDC3 THAP11 NPR1 GALNT8 MT-ND6 HPCA ZNF236 RNPEP CALML4
BOD1 ZNF691 DERA MEA1 DCAF15 BMP2K SEL1L3 MAGEB2 TJP1 PNMA8C MGST3 RRP1B ARL14EP GADD45B CHM CCNYL1 PRICKLE3 TG MRPL3 CHRM1 ATXN7L1 HYAL4 HGSNAT CAPN10 CAB39
SUCLG2 ZNF480 TRIM67 MUSTN1 ACTN3 ANKMY2 CYP26A1 PCNX2 THOP1 PEAR1 SRP19 MROH1 SPATS2 CYTH3 H2AC25 HTATSF1 ZNF788P PCSK6 USP32 GYPE MITF MARK2 DNAJB4 NMNAT1 NIPAL1
PACRG DCAF17 LILRA2 CD276 MRPS2 BOLA3 CSAD WDTC1 LGI2 KLC1 MOB1A GPR85 AGPAT4 SLC23A1 DDX49 RPS14 FRY RPP38 MYLK NUDT16L1 SNIP1 DQX1 TP53RK TMTC4 SLC71A1
SIX2 GAPT AMER2 RHEB AP1AR CHIC1 MRI1 TRAJ38 ARB2A KCNS2 IGLV1-36 ZDHHC18 MEAF6 CRY2 GLRB ISM1 ECD GTPBP2 IGLV3-21 OGDH CLOCK FGF23 DUSP14 ACER2 CIB1
LY6E MYRIP ENAH CDNF THAP8 GATD1 GPX5 POMK SLC35A2 PIH1D1 DDI2 SAMD4B DHCR24 SPRED1 AARS1 POGLUT2 GPD1 PCM1 UXT SH3BP2 RNF151 PRKAB2 PLAAT1 RRP36 INTS7
UVSSA ADORA1 FYCO1 FAM156A NDUFB8 SSC5D SPG21 CAMK2N2 BLOC1S6 AGBL3 SLC8A2 RBL1 MACC1 NR4A3 BEST3 RP1 PCED1B EHHADH EAF1 CYRIB HOOK1 CRTC1 NDUFS8 CCDC80 PITPNB
HDAC8 PDP2 ZNF229 CLU RNF24 YTHDF3 HSD17B12 SLC19A1 HMCN1 ASCC2 DNASE1 RPAIN FLRT3 NPNT PPP1R15B EML4 RNF213 HABP2 KRTAP1-4 ITGB1BP1 PLRG1 YTHDC1 ABCD2 TPP1 TMA7
SLC41A3 PLEKHM1 TNS1 LIN7C HIKESHI ALOX12B HOMER3 ALS2 FZD10 GNAZ ZNF487 ARHGEF1 TUBB2A AGPAT1 PDCD10 DGKA EFNB1 ZNF616 NFXL1 KIAA1958 RBM7 PHGDH CYSRT1 HOXD12 SELENOV
ZFP36L2 TEX19 POLR3K TMEM132D KAT6A PLCB4 LAMP1 GOLGB1 SNCAIP C2CD2 ZNF687 SH3PXD2A CFAP70 JUND KEL DRC7 NDC1 RCAN3 ZNF8 RPL29 WBP11 SIX5 OSBPL10 NDST4 PSMA3
COL12A1 ZNF324B PAQR9 ESCO1 ALDH1B1 TRIM39 ADAM19 NEIL1 E2F1 SNTB2 TSLIG3C BTRC CFAP65 PPIP5K2 KLHL5 SGCB ZACN TRAK1 CD99 PXYLP1 PRR34 GPN2 NUCLEOLIN DOK3 CIZ1
SQOR ZNF3 MANEAL MSRA SCG3 PTEN HDIP1 VIPAS39 ZNF765 FAS SCAMP5 ZNF738 NBPF3 NTF4 RNASE4 MAIP1 CFAP36 DDR1 SCAF8 USP7 CALB1 EIF1 UNC93B1 FGF11 DENND10
OBI1 NTAN1 PDHA1 GRHPR SLC50A1 ZFAND4 SWSAP1 MEST GNPDA1 COA4 TCF15 TTC21B POLR3GL SKIC8 GUCY1A1 PSMD8 WNT9A GUK1 DGCR6L ZNF527 HDDC2 ARTN SMIM10L2A AKT1S1 PPP1R35
UVRAG BTBD3 ARHGAP21 LPCAT4 PRRT1 NANOS1 FNIP1 CD46 CHST12 CAMK2A LRBA ZBTB24 COQ3 SCYL2 FAM219A ST6GALNAC1 RPS6KA4 CSNK1G3 UBE3D ARL5C B4GALNT1 LIPI SHMT1 ANKRD9 SMN1
CXorf38 SLA2 SLC31A1 CRIM1 PC SH3BGRL MXD3 KAT8 SNX32 TSSK6 DOCK2 ERFL C16orf46 VEGFB HSD17B2 IL12RB1 RHBDF2 PPP1R13L ZNF234 MAG ATG16L1 ZNF140 AP5S1 KLHL8 ZNF189
KLHDC8A EEF1E1-BLOC1S5 DBF4B TPPP3 MRPS18B SIL1 NXT1 CYC1 TAP2 LBH L3MBTL4 MBTD1 AK8 CLDN19 ATF7-NPFF AP2A1 TAF7 ZNF549 KEAP1 TRAJ29 STX1A RBKS DYRK1A RMI1 FRMD4B
ELF1 GIP CARMIL2 DTNBP1 PARL H2AC12 STRAP HS3ST5 ARHGEF39 TUBE1 SPEG NOL4L INTS14 RPL34 NDUFAF8 LYN MLF2 SEPTIN9 SPTBN1 DRC10 GNAL ZNF625-ZNF20 CPXM1 RFX2 NOS3
PSMD1 WSB2 RASSF5 KCTD14 BTNL9 RRP9 DDX1 GPR160 DHRS7B KCND2 HPF1 ESPN ECHDC2 FLAD1 RBP5 CFAP43 ATP23 GZMM SLITRK4 KRT18 ZBTB9 MYL9 MTMR10 PHOX2A MAZ
TIMM10 PLXNB1 DUSP6 NELL2 H2AZ1 HUWE1 MFF FBXO21 TRAPPC14 PRPF38B FBXO30 CHIC2 PTPN4 RPP25L GCH1 GCLC MEIOSIN SPAG4 CCAR2 RBM12B ATP8B3 RPL7A NDUFC2-KCTD14 PLCD1 ACADVL
APEH WDR33 TPD52L1 PXDN CACNG5 MYBBP1A PLIN2 GTF2A1 GPER1 STAT3 CEP162 SNURF PHKA2 SMO CD72 GHRL H6PD SLC1A2 RXRB SH2D3A COQ10A SNCG PLK1 APPBP2 SLAMF9
SLC16A13 MAPDA ZNF692 GLIPR1L2 TAFA3 DGKH TUBGCP2 RPL36A-HNRNPH2 MTG2 C5orf15 TOB1 TAF4 SPACA3 RILPL1 ANKK1 MRPL52 ENO3 MMP28 RPS19 CARS1 RABGGTA C1GALT1 TRMT11 ZNF117 PAF1
TEDC2 ATP11A AARD NUDT1 ZNF772 ZNF473 SGO2 NCEH1 MRPL40 AIFM2 LMF2 ZNF382 MACROD1 WFIKKN1 DONSON FAM162A PECAM1 SMIM20 C6orf120 SLC25A26 LRRC9 CSE1L SPTB EIF4EBP3 ABHD5
IARS2 ACTR2 RAP2A XRCC1 HPDL GDPGP1 MED17 EIF2B1 SEC31A ERH CTF1 PFKM ZNF787 SRGAP2B SLC25A53 KIF1A CDK7 BRD3 SPRY3 TACC2 TARBP1 RANGAP1 TEPSIN B3GNT4 IQANK1
MIB2 RDH14 STK3 SSR1 FRAT2 COA7 NR3C1 TMEM14B CD320 C5AR1 UCKL1 RSBN1L TM2D3 PLPP5 PYROXD1 MSH4 ZSCAN10 PLCE1 DAG1 ASIC2 SLC35F3 RPS6KA2 RAD1 DDX52 ADGRL1
FAM78B MGAT4C PRDM11 MCM2 MALSU1 ZNF408 ODAD3 LZTS2 GDAP2 PPP1R15A GUSB FOXI3 ECE1 CSMD2 ADGRA2 DDX6 PGAP6 ADNP CCDC198 CYP39A1 GPA33 TIMCC SPATA6 WWP1 MFNG
NHERF1 RAP1B RNF10 SLC2A8 PLGRKT PHLPP1 ZDHHC1 MAFA PPA2 KCNIP4 SPRYD7 PROM2 CCDC117 TCEANC2 SYT4 SF3B5 MICB KDELR2 TAF10 CFAP57 PCDHAC2 HPS4 POLR3F CSGALNACT1 PRDX6
TSPO NSMCE4A UNC13A SYNM YKT6 OLFM3 TGFB3 FYTTD1 BTG3 GEMIN5 ZNF264 EME2 OCA2 ADAMTSL2 IRF6 NALF1 SGMS2 PABPC4 DGKI GASK1A HNRNPLL MARCHF4 COMTD1 TATDN1 PRMT7
BRSK1 URGCP SLC34A1 PDCD2L GINS1 SNX11 LRCH3 TTLL7 TSEN54 H3C15 RABGEF1 TMEM95 ZNF486 CTDSP2 APMAP TMEM169 KDM3A CDH19 IL34 AGO3 KANSL1L DDA1 RECQL4 CCNJ SKAP2
TOP3A LMO3 DDX31 RPL37 MOB3C FAM120C CRCP ATG7 PDIA5 NEUROD2 CENPW ANK1 AKNA NOP56 FXYD3 TRAPPC2L HSD17B6 GAK THOC1 PENK SHLD1 GPATCH3 ASAP3 POLR3A SASS6
PIKFYVE FEZ1 SEC23IP DAB1 TM4SF4 DIP2A DVL3 GFRA3 FAM133A ZNF266 RILPL2 VWA8 AGBL4 SPRTN ZNF169 CNOT6L UROS MIGA2 PRR29 RWDD2B TMED5 JOSD1 LDHD ZMYND19 NRGN
EEF2K PFN2 CRACD MAGOHB TRAJ30 PLEKHO2 ABITRAM EIF3I BRD9 SRSF7 RGS12 ZNF436 TMEM145 TMEM60 PTP4A3 TRIM2 ITGB4 ICE1 SRP68 F11 SMG5 CDK5RAP1 MVB12A DCSTAMP CHPF
DENND1C TRMT112 CPZ SLC9A5 EN1 MCRS1 CNNM3 TMPRSS3 HRC IKBKE POLK AKAP3 WASHC2C PNRC1 SGK1 LIG3 NXPH1 CNN3 ARL4D NSUN4 ZYG11A EIF4E2 FGFBP2 RAD52 CALU
DNMBP LPGAT1 CRLF3 KREMEN2 TTC21A FYN MPDZ L1CAM NAA60 ARHGAP45 BTN3A2 PLA2R1 PLSCR1 RAB3GAP2 UGP2 IMPACT NAXE WDHD1 TIGD7 NDUFAF7 PYCARD NCAPH TTLL1 ATG16L2 PCSK4
RNPEPL1 RBBP4 RBM25 RAB9A DAP3 MITD1 GSX2 PIAS4 GOLT1B ZNF707 PPP2CA TSC22D4 RNPS1 MYLIP LRRC27 TNFRSF19 DYNLT2 TMCC3 CDK16 PRKDC VTI1B UBE2L5 UBR3 SNAI3 WDR64
ZFP91 MAST4 L1TD1 KCNJ10 COL4A2 SMARCE1 PLEKHS1 GABARAPL1 DNAJB11 ACTA1 NKX3-2 WDR20 NFE2L2 ATP6V1E1 ARHGAP9 MYO10 C9orf78 ZNF525 PINX1 HMGN3 ASPHD1 ATG101 FUBP1 EDARADD NANOS3
YIPF6 USP45 C6orf136 KLHL2 IFT54 ZFP37 CKS2 NDUFAF4 ANKHD1 RTL8C SC5D MLC1 ABHD16A PLD1 ITPRID2 THSD1 MFSD12 CYP1B1 RADX CDC20B SLC35B2 CLBA1 GLB1L2 RPL22L1 DCTN3
STPG4 STRN4 TCEAL9 C2orf76 MRPL11 SYT2 NDUFAB1 SFT2D1 EFS PELI3 RBBP6 FGF1 ARSI SECISBP2 NLN MYCL SGPL1 CEP57L1 PRICKLE4 PWP1 ZNF302 ZNF124 NMD3 KLHDC7B ARRB2
RAD23A TSPYL2 NLGN4Y OR10J1 FBXO34 FTCD DARS1 CUL1 NECTIN2 DHX32 PNLIPRP1 NR1I3 AGBL1 GOT1 ZNF433 TRAJ49 CASP4 CHAMP1 RNFT1 JHY PALD1 PDK4 DGAT1 NDFIP2 FGF9
ID3 GPR162 CD96 ANXA9 AP3M1 RER1 SMNDC1 CBX2 RBFOX3 SLC49A4 DOP1A NAP1L4 STK4 FAM13B SUOX VGF TMEM253 LMCD1 ANKDD1A TRIM9 PANO1 S100A4 DISP2 ZNF354C LRRC75A
RPS27 FLII NUP210L NOL3 RNF19B GPATCH11 GSDMA RPA1 AQP1 FAF1 FDX1 ARV1 CDCA7 NPM1 TMEM216 CD22 MARCHF5 ZFYVE9 COPS9 ABCG4 CA2 GALNT2 PIP4K2C SRSF10 B3GALT6
RHEBL1 CSTF2 FIBP KRTAP12-1 ERGIC2 GLI2 ITGAV ZNF134 ANKRD36B DYNLL1 MYO1F PLK3 RGL4 ARMH3 TMEM200C TMEM62 TMEM200A CENPB ATG13 SLC6A3 PAXX MZF1 PITX3 C3orf62 NDUFV2
MRPL49 GOLGA8A C22orf15 LIMK2 IKZF3 SUMF1 DTL CNOT10 ADAMTS18 PSTK IRF9 PTTG1IP PRPS1 MAPKAP1 PPP2CB WDR47 TXNRD3 ATF7IP GDF2 TAMM41 PTCH2 TBXA2R INSYN2A MARF1 DNAJB12
GRHL2 BARHL2 SLC38A12 NUDT4 KLHL25 MMRN2 CCL24 ACTR10 CNIH1 MAVS FGF17 SENP5 PROX1 WNT2B KDELR1 ZNF778 LRRFIP2 EFHD2 HNRNPD PRKRIP1 TMEM69 CCSER2 NRN1 NDST2 TRAV13-1
NOX5 RCCD1 ELOA SIDT1 CNST MRPS16 PPP3CB FBXO9 PRRG2 ABHD1 NLRP1 PLLP PRND LRRC52 ERMAP TIAM1 QNG1 RAD50 KLRC4-KLRK1 ARMC1 CASP7 NCAM1 FADS2 RIF1 PHOSPHO2
UNC5D ZNF345 QKI CYP11A1 H2BC18 HOXB9 B3GLCT H2AZ2 ZNF335 TBC1D32 BAHD1 INPP4B BFAR PKN2 EEF1A2 TBX6 EBP AUNIP TFG NUAK2 MRPL24 TPBG TJAP1 SRRM5 TIMM17A
ZMYND11 VPS26C HGFAC IL5 HSF2BP PLD6 FNDC8 DUSP22 QTRT2 HSPB8 TMEM219 CNOT12 FAM32A TMX4 RBM41 MDGA1 NUDT9 PRXL2B RHCE TFAP4 IVNS1ABP FAXDC2 RPS15 BCAT1 HIGD1B
ADRM1 ZZZ3 FASN TMEM151B PPWD1 PLPBP IL1RAP TTLL10 FAM149A UBA7 MRPL57 FOXC1 RPF2 LIMS1 INPP5J KRTDAP PLEKHB2 CIMAP1B BLM EPN2 STRBP ZNF16 MAPK12 GP1BB LRRC37A3
PAX8 HSD17B11 TSG101 SEC24B SPATA2L LYSMD1 ZDHHC15 PBX4 COA1 IER5L PPP1R37 UCK2 LRRC45 ADTRP CUL4A CPSF7 CTU2 OMA1 ANO3 HARS2 ZBTB6 YWHAG PITPNC1 S100A14 STKLD1
ZNF224 DDX5 SZT2 TRIP13 NRG4 CADM2 CYLD LAP3 HOXA6 MIER1 DLGAP4 FANCB RBX1 GCFC2 HTRA1 TFDP2 DDIAS ANKRD33 INPP5A EBF1 PTPRJ ADAT2 C8orf82 ERMP1 DTYMK
ATXN2 XBP1 L2HGDH ART3 THBS4 DKKL1 STAT4 DELEC1 RCC1 TRMT13 PANK2 ANKRD36C RTL5 SUPT20H C2CD4A DNAJC14 TNRC18 PLA2G6 ZNF397 CLCN5 CD44 ARPC4 GMIP CLASRP ZNF133
RPS6KB1 ZNF474 SAT2 SLAIN1 MACO1 ACBD5 CATSPERB SNRK CSNK2A2 TCIM SMYD4 EMCN DSG2 SETBP1 LMX1B C1orf50 AKAP9 MB21D2 GFRA2 MYO15A PWWP2B YY1AP1 DGCR2 FBXW2 LRP2BP
EXPH5 KIF12 TPR PIK3C2A HAGHL DOCK8 COPS7A HGH1 PHC3 RNF39 C1orf216 KLHL41 TTR EFNA1 PRKCZ ACHE YJU2B RPL3L CRABP2 KMT2A TBC1D31 MPP1 OTUB1 ZNG1E SNX14
SEMA4G TARS1 TTPAL POPDC3 YPEL3 MED10 NDUFB9 ABTB1 GRB14 FAABTP TMEM269 CLN5 KAT14 PAK1IP1 USP46 ANKRD35 PTMA MAML2 ZCCHC18 MAPK1IP1L ALDH3A1 ALK GALNT12 FHL2 RNF182
RSRC1 MYL11 LRP12 FN3KRP TRIP4 AP4M1 TSTD2 IGLV1-40 RBM34 SYNGR3 TMEM167B ZFY FEM1A DEFB124 UMAD1 PRMT6 MAP1B PITRM1 TOP3B PBRM1 ANO2 SIGLECL1 TRMT2B FLYWCH1 MOB4
TCF19 C19orf12 PRDM8 KRTAP10-6 DHX29 TWSG1 METTL23 SAMD4A CIMIP5 ANKS1A STYX HYDIN MCM4 P4HA2 SEC62 TUB RP2 CAPN15 NRBP1 HAUS2 NDUFS6 LGALS3BP COX5B ROR2 ZCCHC8
ACVR1 SLC39A8 CIBAR1 NFATC4 KLHL35 RAD51AP2 EEFSEC DEF6 CHRNB4 CHST7 ZNG1A PDK3 BRK1 ZBED5 RNF113A LONRF1 KLHL22 SLC22A11 DNAL4 SOBP SCG5 TAPBP NF1 EFHD1 MYEF2
RBP3 ATAD1 OXNAD1 PICALM F7 LRRFIP1 LARGE1 TMEM39A TAF3 RAB7B RASEF PEX10 IL10RB DIS3L2 RRS1 CHDH TRIM45 CCNC FAAP24 ARHGAP15 SIRT2 AP3B2 RPL17-C18orf32 CD63 VWA5A
MTERF4 SHARPIN MTF2 RAPGEF4 ADHFE1 SHCBP1 FBXL19 ARID3A TNFRSF10B ERP44 FBXL13 MTMR1 PCNX3 ATP5MC3 TREML2 PCYT2 CLK2 TMBIM6 LAMB3 PEX5 BMP6 MED18 ATMIN ATIC NICOL1
ZSWIM9 ULK2 CCDC38 DLG3 ARL2 ANPEP SVIP TUFT1 RNF135 PIAS2 ATRIP TCF25 MAPKAPK3 ZDHHC17 PPP1R13B PJA1 PANK1 SLC18A3 PRCP SLCO2B1 SS18 PGCKA1 MAPK3 FAM171A2 METTL1
RITA1 PPOX UROD KIRREL1 SLC43A3 DECR2 DDX24 VPS33A ASB14 ZNF442 ALYREF UTP11 MTIF2 TCAF1 HSPA14 C8orf58 KPNA3 MRPS10 CYB5D1 PFKFB1 SCAI ZNF251 NT5DC3 ATL1 FAM229B
ARHGAP10 VIM NOG OSTM1 EID2 CEACAM5 CHLSN HNRNPM PLD4 ATP13A2 EXOSC10 TRIM36 PDCD6IP BOK ZNF274 MNT TTC19 ACP3 ZNF490 ANKRD34A MTX1 FBL CAMK2G CLIP3 NISCH
PDZD2 MEX3C CCDC184 GPR39 MAGED2 IK CHMP4A ZNF10 CEP68 JAK2 REM2 LGALS1 USP44 TRIM46 SRI MUC4 PLXND1 DDB2 SPA17 RAP1A PPP2R1A KIF3C DDB1 RABL2B NBPF12
FHIT CDON PKNOX1 CKLF-CMTM1 ZDHHC12 TNFRSF10C ZFP69B RSAD2 RAD51B FBXL16 RPS6KL1 CPVL WHAMM GYS1 OXA1L MXD1 EIF5A2 KMT2D EYA1 SETMAR RPL14 CEBPD TADA2B WTIP CCDC102A
CA14 SART1 CKAP2L KRABD3 DAPL1 LILRA1 TCHP CFDP1 HNF4G NECTIN1 PGAM1 PLCXD2 ATP5F1D RAB26 FUT8 CD82 B4GALT4 TMEM161A MRPS18A AGER POLR1D NOC4L PDLIM2 CCIN ATP1B3
CPEB2 PPP1R18 RIMKLB UBL4A RUFY3 POLE2 SLC3A2 ACAD8 KCNG3 CREBZF AP2M1 ZNF184 SPATA17 NSUN6 ZFAT GABRA1 SAT1 P3H4 ARID4B CDK3 IFT22 AGA IMPG2 ATR SLN
DAP U2SURP WNT5B ADORA2A BLOC1S4 DPY19L2 SEC24C CAP2 SUCO PCGF1 JMJD6 UFD1 GSK3B ANKS1B TM4SF18 TMED2 FBXO41 MCEE APP DAZAP2 RPGRIP1L MFHAS1 ZNF566 ANKRD17 TIPARP
CC2D1A WDFY1 ARHGEF17 ZNF781 PLEKHB1 DVL1 FKBP9 PSMD4 MOB1B SYTL4 ABCA2 TLX2 CFB APOL6 HACE1 HLCS SIDT2 EZR PHKG1 TTC28 AMDHD2 CCDC82 APH1A ANKRD36 GPKOW
ZC3H3 NRARP METTL4 GRIP1 RBMS3 PIP5KL1 SH3BGRL2 ECHDC3 SOX12 POC1B-GALNT4 CYB561D1 DNAI3 CTPS1 RRP12 FANCM TESC EN2 TCEAL8 ZNF718 PIK3R5 ANKRD13C GCGR MINPP1 HPRT1 SPATA24
MORC1 PTRH2 CCSAP ODC1 SLC45A2 PPL DAPK1 SCAMP4 CASS4 SLA PLXNA3 SPATA12 SNRNP200 XPO7 SYN3 SLC26A10P CXCL8 NECAB2 HSPB2-C11orf52 RBFOX2 SERPING1 SCIN NAP1L2 HINT3 SP1
RFFL BAIAP3 GRIN3B FNDC5 KLK10 ZNF385C CCND3 RASSF8 COMT AGPAT5 HNRNPAB PSENEN CASP8 PROM1 SEMA4C RHPN2 EPB41L5 SEMA6D C15orf40 HEY2 PTGER3 RASGRF2 P2RX4 GTF3C1 ABHD14A-ACY1
SLC24A4 NTHL1 MRM3 RTL10 SUV39H2 PLAUR FAM193B TEDC1 TBCA OSBPL7 ATRN VPS37A SSX1 PARP6 SNX2 ZNF334 RABGGTB NDUFC2 PRPF38A PACSIN3 GPRIN3 C18orf21 TCOF1 TPPP SMAD3
PPARD ATG12 C2orf66 TUT1 PAN3 OSBPL5 PAAT MTM1 ZNF501 GPSM1 STX16 MOGS UBN1 PTK7 CCDC171 WDR25 SLC44A2 PGGHG KIAA0319 LOC114841037 TMEM237 STX17 ACO2 VAMP7 HSD11B1L
TARS2 LGI1 DYNLL2 PPFIBP1 DCAF5 EPS8L1 PTPN7 MLNR EGLN2 GLRX5 COTL1 CD274 LCN15 HELB ATP13A1 SRP9 C1QL1 AARSD1 SOX9 RPUSD4 RASA1 EDC3 POLR1A MED21 ATAT1
KANK3 ITFG1 PRSS56 HNRNPL MET SF3B2 RMP64 ADSL NDUFS1 PDE1C LHFPL2 D2HGDH NBN CDKN1A CEACAM1 CHAC1 TK2 PLD3 RHOB TMX1 GLCE BET1L VAV1 COMMD3 DHX57
ADGRA3 CEP126 ZNF782 FADS3 MS4A15 RBMS1 ENDOV GPANK1 CKAP4 GRIN2B VDAC2 APIP TOM1 SSX5 BRF2 RPE SETD1B ZIM2 NYX C2CD5 GLS2 CCNH ARAP3 TMEM250 TMEM109
ODAM CCND2 LACTB2 PSMG4 COQ4 CZIB RBM19 CLK4 SLC2A4 REEP2 PAIP1 ENPEP DMAC2 AKT3 TTC13 RNF130 CFAP119 TXN CLK3 MMP15 TBKBP1 SAPCD2 SWT1 TACC3 DNA2
NHLRC4 ABCB6 TMEM248 DHFR JMJD7 CAPN12 PRDX3 ANO9 NAA80 PAICS SLC35D1 AGBL5 CRHBP HTR3A CDKN1C TTC8 ZNF524 ZNF548 MTHFD1 IFI30 PTGES2 AXIN2 SNX30 HMGN2 RAB29
H2BC12 DLX4 FMN2 KIF1C TAFAZZIN PLEC PIGM PYCR1 ANKRD12 LRRC59 HSP90B1 BROX PDE1A HADHB ZBTB47 ZFAND5 SMAD7 NRDE2 FAM81B RPL39L ARHGEF37 PIGB PA2G4 PADI1 CCPG1
DEPDC1B COL4A5 TSHZ3 FOXP4 SSBP3 GINS3 ARHGAP30 HCRTR2 SLC29A2 C19orf25 TSSK3 CAMSAP1 C1QTNF6 CP SAR1A H2BC14 NDUFA8 PDE6C MAGIX LINC02961 ZNF614 ARID2 FKTN B9D1 HOXB2
CCDC169 ZC3H12C EMP3 VANGL1 RCAN2 ASPH KCTD2 KRTAP19-8 DLL1 EGLN3 ZMAT4 MED19 C16orf86 N4BP2 BRCA2 UNC45A PTPRK CASK PPIB CLGN SNX13 CCN3 CHTF18 ACOT2 SLC47A1
THAP3 TRIM51 ANAPC1 GATAD2B EARS2 KCNQ3 RPL26L1 NUF2 ADO PGBD1 ADGRV1 NOXA1 WDR83 ADAM23 SLC18B1 ZNF35 UQCC3 TBC1D25 MRM2 TSPAN31 RASL10B DGUOK TRAPPC13 ZMYM2 NSMF
WNT3 ZNF507 RAB3B ZNF497 RIC8B EFNA5 SLC35E2A POLR1C FMNL2 COX6C ANKRD13B MBD1 CHADL SLC46A3 GPR3 ZSWIM3 ATOSA GLG1 DHH PRF1 WDR46 CCDC112 KATNAL1 ATP6V0A4 XRN2
PRR19 BLZF1 NCBP1 RB1CC1 THAP12 TRIM7 LSM14B TOR2A TRIM6 AIPL1 ZBTB5 HHAT AVEN CCDC150 ZNF48 SLC6A6 EVA1B SEC24D GAS2 STXBP5 ZNF511-PRAP1 PYGM EXOSC7 GZF1 GLI4
N4BP2L2 STOX1 SERAC1 NUP42 PLEKHA1 BTBD10 MED11 PUM2 C4orf33 CD99L2 AGPAT3 RNASEK SUPT7L MAN1B1 TTI2 FNTB RPIA NME5 SLC23A2 RGS9 PDZD8 EHD3 SULT1C2 IFNLR1 CEP19
VPS35L SDHA PTCHD1 GALNT18 BOC ISY1 PET100 C22orf46P IGLV4-69 SH3TC2 TNFSF9 SPNS2 GMDS HNRNPDL TEC PSMD13 DNAJC7 WDR82 IRAK1 CNNM4 SPRR2D PPP2R2D ARHGEF2 GSTM4 PDGFRA
MIER3 PPP2R5C STARD13 MIEN1 HAND2 CNIH2 CEP135 KIF21B ARHGAP17 ZNF526 LMBR1L PRTFDC1 IDH3G HMG20B SMIM36 ME2 NOAZFP PDK1 AP4S1 YARS2 SCAMP3 TMEM175 UNC50 INO80D ZNF502
KIF11 ZFP36L1 AMFR TENM4 TRIM38 GGH GNG8 TPX2 APBB1 TMEM265 SACM1L GET3 ZNF518B FSCN3 RABEP2 FBXO39 CPNE6 GLYCTK DZIP1L TDRKH KIRREL3 ZKSCAN4 ZDHHC8 NAA50 VEPH1
GMFG C8orf44 MRPL44 TESMIN PPM1A PPIE CMTM8 RDX CLUH VKORC1L1 RPS6KA6 HASPIN FAM89A XTBD1 GPHRA MSH2 LZIC RANBP1 TIRAP ZNF554 SGPP1 PAAF1 PRSS27 ADK RTCA
ATP5MJ POLE3 POGLUT3 ARMC2 C2CD3 BST1 ARHGEF28 MARS2 CEBPZOS PPRC1 HEPACAM SEMA3D SDK2 RAE1 SNAP47 SEH1L WDR19 LYST ANGEL1 CTH TMEM176B INTS6 RNF7 NEIL3 HSPA4
GSC VGLL4 ZNF286B SNAP91 ZNF839 IFT70A SMG1 TENT5C DNAH10 RPRD1A CLCN2 SEL1L2 SP5 PSRC1 TAF4B BAD BATF2 NECAB1 RGS10 CFAP74 BANF1 ODAPH CDK17 NT5C3A THOC2
LYAR KCNK10 AVPR1B AQP7 TRAJ39 ZIC2 NRL XKR4 FAM187A CYP27C1 SPIN3 AQR ABHD18 RHOQ FNDC1 METTL9 LAPTM4B TEX48 RIC1 ARHGAP24 GLB1 ZNF774 TRIM47 ADAD2 DHODH
PCSK7 SLC25A20 TBC1D7 SNX29 SFN ITGA1 MESP2 JUNB DDAH1 CLPB SPSB1 KCNG1 ARRDC1 MSH6 CEP97 RTBDN STX12 PRRT3 GAL3ST1 ZNF143 PANK4 KPNA6 TMEM185A GAS2L3 GTF2H1
IRS1 ACTRT3 ZFAND3 MCUB GTF2IRD1 COIL CTNS SMIM26 LPCAT1 ZNF510 CDH18 RELN PCOLCE2 SLC33A2 CDADC1 ZNHIT2 C5orf67 LNX2 DGKK CHRNA10 MRPL50 PPIG ARHGEF3 DALRD3 LRIG3
RPS27A FGFR2 SIAE PAPSS1 TRIM37 DPH2 UBASH3B LMBRD1 ZBED8L ZNF665 FBXL12 GBA2 ZNF329 TDRD10 GAB2 CNDP2 PARN RPS29 BRD8 HOOK2 CCDC28B TMTC1 MAD2L1BP SFXN2 C1QL4
NKAIN1 CAPN2 STK32B ISOC1 PKP4 TMEM65 SEPTIN8 METTL2A AZI2 ATF1 ITPR2 TMEM8B POLR3G RPL24 KPNA1 ASGR1 CYBC1 ZNF292 IMPA1 TRIM23 EML5 PHKG2 CUBN TSPOAP1 PFKL
LCMT1 CROT UBB ACAA1 MAGT1 POMP TRAPPC2 PPIA C18orf32 TSC2 TMEM201 NPHP3 PTGR2 CFAP58 NUP54 PCDH9 FTO GON7 MXRA8 SMIM35 TMEM168 MRPS9 RIDA ZNF12 CISD3
COX20 PSTPIP1 TMEM9B SLC6A15 HINT1 BAIAP2 CFAP263 CCNF TRIM14 TCIRG1 WDR89 BBS9 ZNF350 TRIM29 GDF9 PSAT1 RBBP9 DIRAS2 RIBC1 CDC42BPG MTTP DDX41 ARHGAP33 CBX3 ATP6AP2
PRPSAP2 TBCCD1 CDC42BPA MCTP1 TLK1 PLAAT5 PTGER1 ZBTB8A DOC2A USP15 MAGEF1 ESR2 CDKN2AIP TTLL13 LETM2 RPL19 TFAM PGM1 ABLIM1 SRR CDC14B AGTRAP HMGXB3 PABIR3 TRAF3IP2
KRABD5 ADAMTS10 SRSF11 WDR24 CFAP221 SOD2 PREP TTC36 CSF1R MAST3 SAXO6 FAM174C SMAD1 LCLAT1 KLRD1 HEATR5A U2AF1L4 PEX7 ANK3 ZDHHC14 ATP5PD MISP3 NUSAP1 PRKCD ARMC12
PLBD1 FAN1 TMEM41A PLPPR1 STAP2 MRPS12 SMG9 PXN RPS7 PIGQ STK38L IFRD1 LRRC39 HDAC6 DUSP2 GATB TMED8 EP400 ADGRD2 RASL11B EMX1 PGLYRP4 CCDC40 CACNA2D2 UBE3B
BTG1 MTHFD2 PTPRN IL40 DDX50 PSMC6 SAMHD1 TRAJ54 ARHGEF40 ZNF627 ZNF678 ING3 TLN1 ABHD13 PSMD9 RPL13 UBE2E2 WBP2 CTDSPL HERC5 CSH2 EFCAB6 CRIP1 STX5 CREB5
NEK11 STT3A RBAK MEN1 AHCY EEF2KMT RAMAC CASKIN2 EEPD1 MYO3B ZNF333 BBS1 RUMY4 PAM16 NF2 HNRNPH2 CD2AP JMY PLBD2 CCL25 PRR7 MDH1 UQCC6 CSNK1D DPP9
LBX2 SIVA1 TIMM13 TMA16 CES2 ZNF669 PDCD4 TRIT1 NDN SMKR1 FZD5 NCAPD3 CAND2 TAL1 FMNL1 PPP2R1B ENO1 HMGN1 HACD1 RBPJ ALPL TRUB1 KLK8 KLF11 ASIC1
SIM1 TIPE3 SLC6A13 NATD1 PTDSS2 PITX1 PNPLA2 HYAL3 ORC1 CREBRF NCKAP1L TRAJ22 EGFL7 SLC25A3 TRGV8 ARL11 ARID5A RNF32 ITGB3 SPINK5 MTCL1 GPCPD1 RMDN3 SYNJ2BP-COX16 GRHL3

Transcription factor: NEUROD1 (neuronal differentiation 1)
